azole transmembrane transport
Mus musculus, Gene Ontology annotations

The directed movement of azoles, heterocyclic compounds found in many biologically important substances, across a lipid bilayer, across a membrane.

Identifier: GO:0045117
Parent terms: is a transmembrane transport; is a nitrogen compound transport
Child terms with annotated genes: thiamine transmembrane transport (8); L-histidine transmembrane transport (6)
Aspect: biological process
Evidence codes: IEA electronic annotation; ISO sequence orthology

Genes annotated directly (1):
- Slc28a1 (solute carrier family 28 (sodium-coupled nucleoside transporter), member 1): involved in, IEA; ISO

Further genes annotated to more specific terms (14):
Slc66a1 Slc19a2 Slc47a2 Slc47a1 Slc44a4 Slc25a29 Slc22a2 Slc22a1 Slc25a19 Slc7a1 Slc15a4 Slc19a3 Slc38a5 Slc38a3
